Primary malignant neoplasm
Homo sapiens, Enrichr library DisGeNET

Set type: genes associated with a disease
Resource: https://www.disgenet.org

Genes (1031):
AANAT, ABCB1, ABCB6, ABCC1, ABCG2, ABL1, ACKR3, ACP1, ACSS2, ADAM9, ADAMTS18, ADAR, ADAT2, ADGRG1, ADRA1A, ADRA2B, AFP, AGER, AHNAK, AHR, AIFM2, AIM2, AJAP1, AKT1, ALDH1A1,
ALDH1A3, ALG2, ALK, ALKBH1, ALOX5, ANG, ANGPTL4, ANIB1, ANO1, ANXA1, ANXA6, APC, APEX1, API5, APOB, APOBEC3A, APOBEC3B, APRT, AR, ARF6, ARHGEF1, ARHGEF7, ARID1A, ARID1B, ARR3,
AS3MT, ATAD2, ATF4, ATF5, ATG14, ATG7, ATM, ATR, AURKA, AXIN2, AXL, B2M, BAP1, BCAP29, BCAT1, BCL2, BCR, BCYRN1, BDNF, BLACAT1, BMI1, BMP4, BOK, BRAF, BRCA1,
BRCA2, BRD4, BRMS1, BRS3, BSG, C4BPA, CA12, CABLES1, CASC2, CASC9, CASP3, CASR, CAV1, CBFA2T2, CBLL2, CBX3, CCAT1, CCAT2, CCL20, CCL5, CCN3, CCNF, CCR10, CCR7, CD19,
CD24, CD27, CD274, CD276, CD40, CD44, CD47, CD53, CD70, CD82, CDC25A, CDC42, CDC45, CDCA3, CDCA5, CDH1, CDK2, CDK3, CDK4, CDK5, CDK8, CDK9, CDKN1C, CDKN2A, CDKN3,
CDO1, CEACAM1, CEACAM3, CEACAM5, CEACAM7, CETN1, CFC1, CFI, CHAF1A, CHD1, CHDH, CHEK1, CHEK2, CHI3L1, CHM, CIP2A, CISH, CLDN1, CLDN2, CLDN3, CLOCK, CLSPN, CLU, CNOT12, COIL,
COL11A2, COL13A1, COL4A1, COL5A2, COPS5, COPS6, CORO1A, CPEB2, CRCP, CREB1, CREBBP, CRIPTO, CRIPTO3, CRKL, CRNDE, CRNKL1, CRP, CRYAB, CRYZ, CSF1R, CSF2, CSNK2A1, CTBP2, CTCFL, CTLA4,
CTSD, CTSS, CXADR, CXADRP1, CXCL12, CXCL8, CXCR4, CXCR6, CYP1A1, CYP1B1, CYP24A1, CYP2A6, CYP2J2, CYP2R1, CYTOR, DBR1, DCLK1, DCTN4, DDX4, DDX53, DECR1, DEPDC1, DHCR7, DHRS11, DICER1,
DKK1, DNAH8, DNAJB8, DNER, DNMT1, DOCK1, DOCK8, DRD2, DUSP1, DVL3, DYNC1H1, E2F4, EDNRA, EFNA2, EGF, EGFR, EGLN3, EIF2AK2, EIF2B5, EIF3D, EIF3K, ELOC, EMP3, ENO1, ENPP2,
EP300, EPAS1, EPCAM, EPHA1, EPHA2, EPHB2, EPO, ERAP2, ERBB2, ERBB3, ERCC1, ERCC2, ERCC5, ERG, ESR1, ESR2, ETS1, ETV6, EWSR1, EZH2, F2RL1, F3, F8, FADS1, FAM107B,
FANCC, FANCD2, FAP, FAS, FASN, FBXW7, FCGR1A, FCGR3A, FCGR3B, FEN1, FGD5, FGF1, FGF12, FGFR1, FGFR2, FGFR3, FGFR4, FH, FKBP5, FLI1, FLII, FLT3, FMN2, FN1, FNDC3B,
FOS, FOXA1, FOXC1, FOXM1, FOXO3, FOXP3, FOXQ1, FOXR2, FSD1, FSD1L, FTO, FUT4, FXR1, G6PD, GABPA, GAD1, GAS5, GC, GDE1, GGCT, GH1, GHR, GLI1, GLO1, GNL3,
GPN1, GPN3, GPNMB, GPR42, GREM1, GRHL1, GRHL2, GRHL3, GRN, GSTM2, GTF2H1, GTF2I, GZMM, H1-0, H2AX, HABP2, HAX1, HBP1, HDAC1, HDAC3, HDAC5, HDAC9, HEBP2, HEMK2, HFE,
HGF, HIF1A, HIF1AN, HIPK2, HLA-C, HMGA1, HMGB1, HNF1A, HNF1A-AS1, HNF1B, HNRNPA1, HNRNPA2B1, HNRNPC, HNRNPDL, HOOK1, HOTAIR, HOTTIP, HOXA11-AS, HOXA9, HPGDS, HRAS, HSD11B2, HSD17B1, HSD17B13, HSD17B7,
HSF1, HSP90AA1, HSPA1A, HSPA1B, HSPA4, HSPA5, HULC, ICMT, ID1, IDH1, IDH2, IFIH1, IFNA1, IFNA13, IFNB1, IFNG, IGF1, IGF1R, IGFBP7, IGH, IKBKE, IL10, IL11, IL13, IL15,
IL17A, IL18, IL2, IL22, IL24, IL25, IL2RA, IL32, IL4, IL4R, IL6, IL9, IQGAP1, IRF7, ISG20, ITCH, ITGA3, ITGB3, ITGB4, ITK, JAK2, JAK3, JARID2, KARS1, KAT2B,
KAT6A, KCNA3, KCNH1, KCNIP3, KDM1A, KDM4B, KDM6B, KHDRBS1, KIF11, KIF26B, KIN, KISS1, KIT, KL, KLHL7, KLK3, KMT2A, KMT2B, KMT2D, KRAS, KRT14, KRT19, KRT20, KRT5, LAG3,
LAMA5, LAMC1, LAMC2, LASP1, LATS2, LBX1, LCN2, LDHA, LDLR, LEP, LGALS1, LGALS3, LGALS3BP, LGALS7, LGALS7B, LGR5, LILRB1, LIN28A, LIN28B, LINC00092, LINC00328, LINC01672, LOC102724594, LOC110806263, LPAR2,
LRP1B, LRP6, LUCAT1, LYN, LYPD1, LYPD3, MACC1, MACF1, MAGEA6, MAGED1, MAK16, MALAT1, MAP1LC3B, MAP2K5, MAP2K7, MAP3K7, MAPK1, MAPK8, MARK2, MARS1, MBD2, MCL1, MDH1, MDM2, MDM4,
MECP2, MEG3, MEIS1, MEN1, MERTK, MET, MFAP1, MIAT, MIR106A, MIR106B, MIR107, MIR1247, MIR125A, MIR130A, MIR132, MIR133B, MIR137, MIR140, MIR141, MIR143, MIR144, MIR145, MIR149, MIR150, MIR152,
MIR15A, MIR15B, MIR182, MIR183, MIR187, MIR191, MIR196A2, MIR196B, MIR19A, MIR19B1, MIR200C, MIR203A, MIR205, MIR206, MIR21, MIR210, MIR211, MIR212, MIR214, MIR217, MIR221, MIR223, MIR224, MIR23A, MIR26B,
MIR27A, MIR296, MIR299, MIR302B, MIR30A, MIR31, MIR320A, MIR330, MIR338, MIR342, MIR34A, MIR34B, MIR361, MIR370, MIR377, MIR382, MIR384, MIR409, MIR422A, MIR423, MIR424, MIR425, MIR4435-2HG, MIR4496, MIR449A,
MIR452, MIR489, MIR500A, MIR509-1, MIR511, MIR539, MIR590, MIR608, MIR616, MIR635, MIR663A, MIR675, MIR93, MIR96, MLH1, MMP2, MMP9, MOK, MORC1, MPHOSPH8, MPO, MPRIP, MRC1, MS4A1, MSH2,
MSH6, MSI2, MSRB3, MT-CO2, MTA1, MTCO2P12, MTG1, MTOR, MTR, MTSS1, MUC1, MUL1, MUS81, MYB, MYC, MYDGF, MYH9, NACC1, NAGLU, NAMPT, NANOG, NAPRT, NAT10, NBN, NCOA3,
NCR1, NDRG1, NEAT1, NEDD4, NEDD9, NEK6, NES, NET1, NEUROD1, NF1, NFE2L2, NHERF1, NIBAN3, NKX3-2, NMI, NMU, NOC2L, NOTCH1, NOX4, NOX5, NPB, NQO1, NR1H2, NR1H4, NR1I3,
NR4A3, NRAS, NRG1, NRP1, NSUN2, NT5E, NTMT1, NTN1, NTRK2, NTRK3, NUAK1, NUDT1, NUMB, NUP62, NUTM1, OGG1, OIP5, OPN1LW, OPRM1, OSCP1, OSM, OXCT1, PA2G4, PADI2, PAK1,
PALB2, PALM2AKAP2, PANDAR, PAQR3, PARD3B, PARP1, PARP2, PATZ1, PAX8, PAX9, PBK, PBRM1, PCA3, PCGF1, PCNA, PCSK6, PDCD1, PDCD1LG2, PDCD6, PDPN, PDZK1IP1, PEBP1, PER2, PFKFB4, PFKM,
PHB1, PHF21B, PHF8, PICART1, PIK3CA, PIK3CB, PIK3CD, PIK3CG, PIK3R1, PIK3R2, PIN1, PINK1, PIWIL1, PIWIL4, PKLR, PKM, PLA2G1B, PLA2G4A, PLAC8, PLB1, PLCB2, PLCE1, PLCL1, PLG, PLK1,
PLK4, PLOD2, PLXNB1, PMAIP1, PMS2, PNO1, POLR2E, PON1, POPDC1, POU4F3, POU5F1, PPARA, PPARD, PPARG, PPIG, PPP1R12C, PPP1R13B, PPP1R13L, PPP1R2C, PPRC1, PRC1, PRDM14, PRDM2, PREX1, PREX2,
PRKAR1A, PRKD1, PRKDC, PRKN, PRMT5, PRNCR1, PROM1, PRRT2, PRX, PSEN1, PSG2, PSMD10, PSMD14, PTBP1, PTEN, PTGDR, PTGES, PTGS2, PTH, PTN, PTP4A3, PTPA, PTPN2, PTPN23, PTPRA,
PTPRU, PTTG1, PTX3, PVT1, PXN, PYROXD2, QRSL1, RAB10, RAB11FIP1, RAB1B, RAB24, RAB37, RAB3D, RAB8A, RABGEF1, RAC1, RACK1, RAD51, RAD54B, RAF1, RALA, RAP1A, RAP1GDS1, RASAL2, RASGRF1,
RASGRP3, RASSF1, RASSF10, RASSF6, RBFOX3, RBM38, RBMS3, RECQL4, REG1A, RELN, RET, RETN, REV3L, RGCC, RICTOR, RINT1, RIOX2, RIPK3, RNASE3, RNU1-4, ROR1, ROR2, ROS1, RPL17, RPS6KA3,
RPSA, RRAS, RSU1, RTN4, RTN4R, RUNX2, S100A1, S100A11, S100A7, S100A9, S100B, SAFB, SALL2, SALL4, SAMHD1, SATB1, SCAF1, SCUBE2, SDC1, SDC2, SDF4, SELE, SEMA6A, SERPINB3, SESN2,
SET, SETD2, SF3B1, SF3B4, SFRP2, SGK1, SGSM3, SHH, SIN3B, SIRT1, SIRT3, SIRT4, SIRT6, SIX1, SLC1A5, SLC22A3, SLC25A1, SLC25A3, SLC2A1, SLC38A7, SLC7A11, SLC7A2, SLC7A5, SLC9A1, SLFN11,
SLU7, SMARCA1, SMARCA2, SMARCA4, SMG1, SMIM10L2A, SMIM10L2B, SMR3B, SMUG1, SNAI1, SNAI2, SNCA, SNHG1, SNHG16, SNORD47, SNPH, SOAT1, SOCS1, SOCS3, SOS1, SOSTDC1, SOX10, SOX17, SOX2, SOX2-OT,
SOX4, SOX7, SOX9, SP1, SPARC, SPATA2, SPG7, SPHK1, SPOP, SPP1, SPRY4-IT1, SQSTM1, SRC, SRF, SRPK1, SRPX2, SRRM2, SRXN1, SRY, SS18, SSTR4, STAT3, STAT5A, STAT5B, STING1,
STIP1, STK11, STK33, STOM, STOML2, STRA6, STUB1, SULT1A3, SYNE3, SYTL2, TACC3, TAF8, TAS2R13, TBC1D9, TBK1, TBX1, TCF3, TCF7L2, TCHP, TERF2IP, TERT, TET1, TEX19, TF, TFCP2,
TFPI, TGFB1, TGFBI, TGM2, THBS1, TIE1, TIGIT, TIPARP, TIPE2, TIPE3, TKTL1, TLE1, TLR3, TMBIM4, TMEM88, TMPRSS2, TMPRSS4, TNC, TNF, TNFRSF12A, TNFRSF18, TNFRSF6B, TNFSF10, TNFSF11, TNFSF13B,
TNFSF9, TNKS, TOP2A, TP53, TP63, TPI1, TPM2, TPT1, TRAF2, TRAF4, TRAF6, TRIB1, TRIB3, TRIM13, TRIM24, TRIM28, TRIM59, TSC1, TSC2, TSPAN12, TSPAN2, TSPAN7, TSPO, TTK, TUBA1B,
TUG1, TWIST1, TXN, TXNIP, TYMS, U2AF1, UBASH3B, UBE2C, UBE3A, UBE4B, UBR5, UCA1, UCHL1, UCK2, UHRF1, URGCP, USP14, USP22, USP24, USP39, USP5, USP9X, UTRN, VASH2, VDR,
VEGFA, VHL, VIM, VIP, VTCN1, VTI1A, VTRNA2-1, WAS, WDHD1, WDR77, WDTC1, WIPF1, WIPF2, XAB2, XIAP, YAP1, YEATS4, YWHAZ, YY1, YY1AP1, ZBTB7C, ZC3HAV1, ZEB1, ZEB1-AS1, ZEB2,
ZFAS1, ZFP36, ZFX, ZHX2, ZMYND8, ZNRF3
